Organism: Mus musculus
Source: Enrichr library ESCAPE
Set type: gene sets from embryonic stem cell studies: binding targets, perturbation responses, interactions and screen hits
Resource: http://www.maayanlab.net/ESCAPE/

Genes (2444):
1700001O22Rik, 1700003F12Rik, 1700012B09Rik, 2300002M23Rik, 4930447C04Rik, Grp, 6430571L13Rik, A4galt, A830018L16Rik, Aard, Loricrin, Aatf, Aatk, Abca3, Abcb1a, Abcc3, Dcc, Abcc8, Abcg1, Abcg4, Abcg5, Abcg8, Abhd15, Abhd3, Abhd6,
Ablim2, Ablim3, Abr, Acaa1b, Acan, Ace, Ache, Ccr10, Ccr9, Acot3, Acot5, Acp7, Acsl6, Acss1, Acta1, Actl6b, Actn2, Actr3b, Acvr2b, Acvrl1, Ada, Adam11, Adam22, Adamts13, Adamts15, Adamts16,
Adamts17, Adamts18, Adamts19, Adamts2, Adamts20, Adamts8, Adamtsl2, Adap2, Adcy1, Adcy2, Adcy5, Adcy8, Adcyap1, Adcyap1r1, Adgrb1, Adgrb2, Adgrb3, Adgrl3, Adgrv1, Adm2, Adora1, Adora2a, Adora2b, Adra1d, Adra2a,
Adra2b, Adra2c, Adrb1, Adrb3, AF529169, Afap1l1, Afap1l2, Agap2, Aggf1, Agtr1a, Ahsg, AI118078, AI593442, AI646023, AI661453, AI836003, Aifm3, Aire, Ajm1, Akap19, Akp3, Aldh1a2, Aldh1a3, Alg11, Alk,
Alox12, Alox12b, Alox12e, Alox15, Alox5, Alox8, Alpl, Alx1, Alx3, Alx4, Amer2, Amer3, Amigo1, Amigo2, Amn, Amph, Anapc2, Ankmy1, Ankrd33b, Ankrd34b, Ankrd53, Ankrd6, Ankrd63, Ano1, Ano4,
Ano5, Ap1m2, Ap1s3, Ap3b2, Apba1, Apba2, Hap1, Aph1b, Aplp1, Apoa1, Apoa4, Apoa5, Aqp11, Aqp2, Aqp3, Aqp5, Aqp6, Arfgef3, Arg2, Arhgap20, Arhgap26, Arhgap44, Arhgap9, Arhgef26, Arhgef28,
Arid3b, Arid3c, Arpc5, Arrdc1, Art3, Artn, Arvcf, Asb1, Ascl1, Ascl2, Asic1, Asic2, Bnc1, Asic4, Aspg, Asphd1, Astn1, Astn2, Atcay, Atf3, Atoh1, Atoh7, Atoh8, Atp12a, Atp1a1, Atp1a2,
Atp1a3, Atp1b1, Atp1b2, Atp2a3, Atp2b2, Atp5mk, Atp6v1c2, Atp7b, Atp8a1, Atp8a2, Atp8b1, Atp8b3, AU023871, Avp, Avpr1a, Avpr1b, Axin2, B3galt5, B3gat2, B3gnt3, B3gnt7, B4galnt1, B4galnt2, B4galnt3, B4galnt4,
Bace2, Barhl1, Barhl2, Barx1, Barx2, Batf3, BC013712, BC016579, BC020535, BC021891, BC030476, BC030500, BC048679, BC051142, BC057022, BC061194, BC068157, BC089491, Bcam, Bcan, Bcl11b, Bcl6b, Bdkrb2, Bdnf, Bend5,
Bend7, Best2, Bhlha9, Bhlhe22, Bhlhe23, Bhmt2, Bicdl1, Bik, Bmerb1, Bmi1, Bmp2, Bmp3, Bmp4, Bmp6, Bmp7, Bmp8a, Bmp8b, Boll, Brinp2, Brinp3, Brsk2, Bsn, Bsx, Btbd17, Btnl10,
C030006K11Rik, C130074G19Rik, C1qa, C1qc, C1ql1, C1ql2, C1ql3, C1ql4, C1qtnf4, C2cd4b, C2cd4c, Ca10, Ca11, Ca12, Ca14, Ca15, Ca2, Ca3, Ca4, Ca7, Ca8, Cabp7, Cacna1a, Hpca, Cacna1b, Cacna1d,
Cacna1e, Cacna1h, Cacna1i, Cacna2d2, Cacna2d3, Cacnb2, Cacnb4, Cacng4, Cadm1, Cadm2, Cadm3, Cadm4, Cadps, Cadps2, Calb1, Calb2, Calca, Calcb, Calcr, Caln1, Caly, Camk2b, Camk2n1, Camk4, Camkk1,
Camkv, Camsap3, Cant1, Cartpt, Caskin1, Casp7, Casr, Casz1, Catsperz, Cblc, Cbln1, Cbln2, Cbln4, Cbr3, Cbs, Cbx2, Cbx7, Cbx8, Ccbe1, Ccdc106, Ccdc137, Ccdc177, Ccdc187, Ccdc3, Ccdc40,
Ccdc85a, Ccdc87, Ccdc88c, Ccdc92, Ccdc92b, Cckbr, Ccna1, Ccnd1, Ccnjl, Ccno, Ccs, Cct5, Cct7, Cd164l2, Cd200, Cd207, Cd24a, Cd302, Cd3d, Cd40, Cd70, Cd72, Cd83, Cda, Cdc14b,
Cdc50b, Cdcp1, Cdh12, Cdh20, Cdh22, Cdh4, Cdh6, Cdh8, Cdhr1, Cdk5r2, Cdkl1, Cdkl2, Cdkn1a, Cdkn1c, Cdkn2a, Cds1, Cdx1, Cdx2, Cebpa, Celf4, Celf6, Celsr1, Celsr2, Celsr3, Cemip,
Cerkl, Cfap184, Cfap206, Cfap65, Cfc1, Cfl1, Cgas, Ch25h, Chd5, Chd7, Chga, Chgb, Chl1, Chmp4c, Chrd, Chrdl2, Chrm3, Chrna3, Chrna4, Chrna5, Chrna7, Chrnb2, Chrnb4, Chrng, Chst8,
Cibar2, Cidea, Ciita, Cilp2, Cimap1b, Cimip2c, Cimip3, Cited2, Cited4, Ckb, Ckmt1, Cldn11, Cldn23, Cldn3, Cldn4, Cldn5, Cldn6, Cldn7, Cldn9, Clgn, Clic5, Clic6, Clmb, Clstn1, Clstn2,
Clstn3, Cmpk2, Cmtm8, Cnfn, Cnih3, Cnnm1, Cnnm2, Cntn2, Cntn4, Cntnap1, Cntnap4, Cobl, Coch, Col11a2, Col13a1, Col14a1, Col15a1, Col18a1, Col19a1, Col23a1, Col25a1, Col26a1, Col27a1, Col2a1, Col4a1,
Col4a2, Col4a3, Col4a4, Col8a2, Col9a2, Colgalt2, Comp, Coq8a, Corin, Coro1a, Coro2b, Coxfa4l3, Cpeb1, Cplx1, Cplx2, Cplx3, Cpne5, Cpne6, Cpne7, Cpne9, Cpxm2, Cpz, Crabp1, Cracr2b, Crb3,
Creg2, Crh, Crhbp, Crhr1, Crip1, Crip2, Cripto, Crispld2, Crlf1, Crmp1, Crtac1, Cryaa, Cryba2, Crym, Csmd1, Cspg5, Ctnnd2, Ctsf, Cttnbp2, Cutal, Cux2, Cwh43, Cx3cl1, Cxcl12, Cxcl14,
Cxcl16, Cxcr4, Cyb561, Cyfip2, Cygb, Cpn1, Cyp1a2, Cyp1b1, Cyp24a1, Cyp26a1, Cyp27b1, Cyp2s1, Cyp46a1, Cyp4f39, Cyp4x1, Cysrt1, Cystm1, D430041D05Rik, D930020B18Rik, Dab1, Dach1, Dact2, Dapk2, Dbndd1, Dbx1,
Dbx2, Dcdc2a, Dclk3, Ddit4l, Ddx25, Degs2, Dennd11, Des, Dgat2, Dgkb, Dgki, Dhh, Hrh2, Dio1, Dio3, Dipk1c, Diras1, Diras2, Disc1, Disp3, Dkk1, Dkk2, Dkkl1, Dleu7, Dlgap2,
Dlgap3, Dlgap4, Dlk1, Dlk2, Dll1, Dll3, Dll4, Dlx1, Dlx3, Dlx4, Dlx5, Dmbx1, Dmgdh, Dmrt1, Dmrt2, Dmrt3, Dmrta1, Dmrta2, Dmrtc2, Dmtn, Dnaaf1, Dnah11, Dnajb13, Dnajc22, Dnajc6,
Dner, Dnm3, Dnmt3b, Dnmt3l, Doc2a, Doc2b, Dock3, Dock8, Dok6, Dok7, Dop1b, Dpf3, Dpp10, Dpp4, Dppa3, Dpys, Dpysl4, Dpysl5, Draxin, Drc5, Drd1, Drd2, Drd4, Drd5, Drgx,
Dsc2, Dscam, Dscaml1, Dsg2, Dtx1, Duox2, Duoxa1, Duoxa2, Dusp15, Dusp2, Dusp26, Dusp6, Dync1i1, Dzank1, Ebf2, Ebf4, Ebi3, Ecel1, Eci3, Edar, Edaradd, Ednrb, Eef1a2, Efcab6, Efhd1,
Efna3, Efnb3, Efr3b, Efs, Egf, Egflam, Egln3, Egr2, Egr3, Egr4, Ehd1, Elapor1, Elapor2, Elavl2, Elavl3, Elfn1, Elfn2, Elmo1, Elmod1, Elovl2, Elovl3, Elovl4, Elovl7, Emid1, Emilin2,
Emilin3, Eml5, Eml6, Emx1, Emx2, En1, En2, Enox1, Entpd2, Entpd3, Eomes, Epas1, Hlf, Epb41l1, Epb41l4a, Epb41l5, Epcam, Epha10, Epha3, Epha5, Epha6, Epha8, Ephb1, Ephx3, Ephx4, Epn3,
Epop, Epor, Epo, Erbb3, Erich1, Ermap, Ero1b, Esam, Espn, Esrp1, Esrp2, Esrrb, Esrrg, Ess2, Esyt3, Etnk2, Etv2, Etv4, Eva1c, Evpl, Evx1, Evx2, Exph5, Extl1, Eya1,
Eya4, F11r, Fa2h, Faah, Fabp3, Fads6, Faim2, Fam110c, Fam120b, Fam131b, Fam163b, Fam181b, Fam184a, Fam184b, Fam241b, Fam78a, Fam78b, Fam81a, Fam89a, Fank1, Fbll1, Fbln7, Fbp1, Fbrsl1, Fbxl2, Fbxo2,
Fbxo27, Fbxo32, Fbxo41, Fbxo43, Fbxo44, Fcho1, Fen1, Ferd3l, Fermt1, Fev, Fezf2, Ffar3, Ffar4, Fgf10, Fgf11, Fgf12, Fgf14, Fgf15, Fgf17, Fgf20, Fgf23, Fgf3, Fgf4, Fgf5, Fgf8,
Fgf9, Fgfr3, Fgfr4, Fgr, Fhdc1, Fhod3, Fibcd1, Fimp1, Flt1, Flt3, Fmn1, Fmn2, Fmnl1, Fndc5, Fosl1, Fosl2, Foxa1, Foxa2, Foxa3, Foxb1, Foxb2, Foxc1, Foxc2, Foxd1, Foxd2,
Foxd3, Foxd4, Foxe1, Foxe3, Foxf1, Foxf2, Foxg1, Foxh1, Foxi2, Foxj1, Foxl1, Foxl2, Foxn4, Foxo6, Foxq1, Foxred2, Fras1, Frat1, Frat2, Frem2, Frmd4a, Frmd4b, Frmd5, Frmpd1, Frzb,
Fstl4, Ftsj3, Fut4, Fut7, Fut9, Fxyd7, Fzd10, Fzr1, G6pc1, Gabbr2, Gabra1, Gabra2, Gabra4, Gabra5, Gabrb1, Gabrb3, Gabrd, Gabrg3, Gad1, Gad2, Galnt12, Galnt13, Galnt14, Galnt16, Galnt17,
Galnt18, Galnt3, Galnt6, Galntl6, Galr1, Galr2, Galr3, Gas6, Gata2, Gata3, Gata4, Gata5, Gata6, Gatm, Gbx1, Gbx2, Gcgr, Gchfr, Gdap1l1, Gdf10, Gdf6, Gdf7, Gdnf, Gfi1, Gfi1b,
Gfra1, Gfra2, Gfra3, Gfra4, Ggta1, Ghsr, Gipc2, Gipc3, Gipr, Gja3, Gja4, Gjb2, Gjb6, Gjd2, Gjd3, Gldc, Gldn, Gli1, Glp1r, Gls2, Glt1d1, Gm11992, Gm266, Gm5089, Gm5475,
Gm7276, Gna14, Gna15, Gnal, Gnao1, Gnas, Gnat1, Gnaz, Gng13, Gng4, Golga7b, Gp1bb, Gp5, Gpc5, Gpr12, Gpr135, Gpr150, Gpr156, Gpr162, Gpr26, Gpr27, Gpr37, Gpr4, Gpr45, Gpr6,
Gpr83, Gpr84, Gpr88, Gprc5c, Gprin1, Gramd1b, Grb10, Grb7, Grem1, Grhl2, Grhl3, Gria2, Grid1, Grid2, Grid2ip, Grik1, Grik2, Grik3, Grik4, Grin1, Grin2a, Grin2b, Grin2c, Grin3b, Grip1,
Grk3, Grm1, Grm3, Grm4, Grm7, Grm8, Grtp1, Gsc, Gstt2, Gstt3, Gsx1, Gsx2, Ngb, Guca1a, Gucy2e, H2-Ab1, H2-T3, H2bc26, H2bc27, Hand1, Hand2, Hapln2, Hapln4, Has3, Hba-x,
Hbq1b, Hck, Hcn1, Hcn2, Hcn4, Hcrt, Hcrtr1, Hcrtr2, Hdgfl3, Hdhd5, Heatr1, Hecw1, Helt, Hes2, Hes3, Hes5, Hes6, Hesx1, Hey1, Hey2, Heyl, Hhex, Hhip, Hid1, Hivep3,
Hmx1, Hmx2, Hmx3, Hnf1b, Homer2, Hook1, Hoxa1, Hoxa10, Hoxa11, Hoxa13, Hoxa2, Hoxa4, Hoxa5, Hoxa6, Hoxa7, Hoxa9, Hoxb1, Hoxb13, Hoxb2, Hoxb3, Hoxb4, Hoxb5, Hoxb6, Hoxb7, Hoxb8,
Hoxb9, Hoxc10, Hoxc11, Hoxc12, Hoxc13, Hoxc4, Hoxc5, Hoxc6, Hoxc8, Hoxc9, Hoxd1, Hoxd10, Hoxd11, Hoxd12, Hoxd13, Hoxd3, Hoxd4, Hoxd8, Hoxd9, Hpcal4, Hpdl, Hpgd, Hr, Hrh1, Hrh3,
Hrk, Hs3st2, Hs3st3a1, Hs3st3b1, Hs3st5, Hs3st6, Hs6st3, Hsd11b2, Hsd17b1, Hsdl1, Hsf4, Hspa2, Htr1a, Htr1b, Htr1d, Htr1f, Htr3b, Htr4, Htr5b, Htr6, Htr7, Htra1, Htra3, Htra4, Hunk,
Ica1, Ica1l, Icam1, Icam5, Icosl, Id4, Ido1, Ifnlr1, Ift20, Igf2bp1, Igfbp2, Igfbp5, Igfbpl1, Igsf11, Igsf21, Igsf9b, Ihh, Ikzf1, Ikzf3, Il10ra, Il17rb, Il17re, Il27ra, Ina, Inhbb,
Inpp5j, Insl3, Insm1, Insm2, Insrr, Iqcb1, Iqsec3, Irf4, Irf5, Irf6, Irf8, Irs3, Irx1, Irx2, Irx3, Irx4, Irx5, Irx6, Isl1, Isl2, Islr2, Itga11, Itga2, Itga3, Itga7,
Itga8, Itgb4, Itpka, Jag2, Jam2, Jhy, Jph1, Jph3, Jph4, Kank1, Kank4, Kazald1, Kbtbd12, Kcna1, Kcna2, Kcna3, Kcna4, Kcna5, Kcna6, Kcna7, Kcnb1, Kcnc1, Kcnc2, Kcnc3, Kcnc4,
Kcnd2, Kcnd3, Kcne3, Kcnf1, Kcng3, Kcng4, Kcnh1, Kcnh2, Kcnh3, Kcnh5, Kcnh6, Kcnh7, Kcnh8, Kcnip1, Kcnip2, Kcnip3, Kcnj10, Kcnj2, Kcnj3, Kcnj4, Kcnj5, Kcnj6, Kcnj8, Kcnj9, Kcnk1,
Kcnk10, Kcnk12, Kcnk13, Kcnk15, Kcnk2, Kcnk3, Kcnk4, Kcnk5, Kcnk6, Kcnk9, Kcnma1, Kcnmb2, Kcnmb4, Kcnn2, Kcnn3, Kcnq1, Kcnq2, Kcnq3, Kcnq4, Kcnq5, Kcns1, Kcns2, Kcns3, Kcnt1, Kcnv1,
Kcp, Kctd1, Kctd19, Kctd8, Kdf1, Kdr, Khdc3, Khdrbs2, Khdrbs3, Kif12, Kif1a, Kif5a, Kirrel2, Kirrel3, Kiss1, Kiss1r, Kit, Kl, Klb, Klf1, Klf15, Klhl1, Klhl14, Klhl40, Mafa,
Klrg2, Kndc1, Kpna2, Kremen2, Krt1, Krt19, Krt83, Krtap5-4, Ksr2, Ky, Kyat3, L3mbtl1, L3mbtl4, Lad1, Lama1, Lama5, Lamc2, Lamc3, Lamp5, Large2, Lbx1, Lbx2, Nrl, Lef1, Lefty1,
Lefty2, Lemd1, Lepr, Lgi2, Lgr5, Lgr6, Lhfpl3, Lhfpl4, Lhfpl5, Lhx1, Lhx2, Lhx3, Lhx4, Lhx5, Lhx6, Lhx8, Lhx9, Liat1, Limch1, Lin28a, Lin28b, Lin7a, Lin7b, Lingo4, Lipg,
Tbx1, Llgl2, Lmo1, Lmo2, Lmtk3, Lmx1a, Lmx1b, Lpar3, Lpcat2, Lpl, Lrat, Lratd1, Lrba, Lrrn4, Lrcol1, Lrfn2, Lrfn5, Lrp11, Lrp1b, Lrp2, Lrrc24, Lrrc3, Lrrc34, Lrrc36, Lrrc3b,
Lrrc43, Lrrc4b, Lrrc7, Lrrc9, Lrrn1, Lrrn2, Lrrtm1, Lrrtm3, Lrtm2, Lsamp, Lsr, Lta, Ltb, Ltb4r2, Ltbp3, Ltbp4, Ltk, Luzp2, Ly6g6c, Ly6g6e, Ly6h, Lyn, Lypd1, Lypd3, Lypd4,
Lypd6b, Lyzl4, Fez1, Mab21l2, Macrod2, Madd, Mafb, Mal2, Mall, Maneal, Mansc1, Map1a, Map3k9, Map7, Mapk11, Mapk13, Mapk15, Mapk4, Mapk8ip1, Mapk8ip2, Mapt, Marchf4, Marchf9, Marveld3, Mast1,
Matk, Matn4, Mc3r, Mc4r, Mcf2l, Mchr1, Mcidas, Mctp1, Mctp2, Mdfi, Mdga2, Mdh1b, Mecom, Megf11, Mei4, Meis1, Meox2, Mesp1, Mesp2, Mfsd6, Mgat5b, Mgll, Mixl1, Mkx, Mlxipl,
Mmd2, Mmel1, Mmp15, Mmp17, Mmp24, Mmp25, Mmp28, Mmp9, Mnx1, Mob3b, Mocos, Mos, Mogat1, Moxd1, Mpp2, Mpped1, Mpv17l, Mpzl2, Mreg, Mrgprg, Mrgprh, Mroh5, Mrtfa, Msc, Msi1, Msx1,
Msx2, Msx3, Mt3, Mtarc1, Mtcl3, Mturn, Mtus2, Mucl3, Myb, Mybpc2, Mybpc3, Mycl, Mycn, Myl2, Myo16, Myo5b, Myo5c, Myod1, Mypop, Myrip, Myzap, N28178, N4bp2l1, Naa38, Nags,
Nalcn, Nat8l, Ncald, Ncan, Nccrp1, Ncmap, Ndnf, Nebl, Necab2, Nefh, Nefl, Nefm, Negr1, Nell1, Nell2, Nes, Neto1, Neurl1a, Neurl1b, Neurod1, Neurod2, Neurog1, Neurog2, Neurog3, Nfasc,
Nfatc2, Nfe2, Nfe2l3, Nfkb2, Ngef, Ngfr, Nhlh1, Nhlh2, Nkain2, Nkain3, Nkain4, Nkapl, Nkd1, Nkx1-2, Nkx2-1, Nkx2-2, Nkx2-3, Nkx2-4, Nkx2-5, Nkx2-6, Nkx2-9, Nkx3-1, Nkx3-2, Nkx6-1, Nkx6-2,
Nlgn1, Nlrp6, Nmbr, Nme8, Nmnat2, Nmu, Nodal, Nog, Nol3, Nol4, Nos2, Notch4, Noto, Notum, Nova2, Noxa1, Npas1, Npas2, Npas3, Npdc1, Nphs1, Nphs2, Npl, Npnt, Nppc,
Npr1, Npr3, Nptx1, Nptx2, Nptxr, Npy, Npy1r, Npy2r, Npy4r, Npy5r, Nr0b2, Nr2e1, Nr2f1, Tec, Nr4a3, Nr5a1, Nr5a2, Nr6a1, Nrarp, Nrcam, Nrg3, Nrg4, Nrgn, Nrip3, Nrn1, Nrros,
Nrsn2, Nrtn, Nrxn2, Nsg2, Ntf5, Ntm, Ntn1, Ntng1, Ntng2, Ntrk2, Ntrk3, Ntsr1, Ntsr2, Nup210, Nutf2, Nxnl2, Nxph1, Nxph3, Nxph4, Ocln, Olah, Olfm1, Olfm2, Olfml2a, Olig1,
Olig2, Olig3, Onecut1, Onecut2, Onecut3, Opcml, Oprd1, Or10c1, Or2b11, Or2i1, Or6b2, Osbpl5, Osbpl6, Osr2, Otof, Otop1, Otop2, Otop3, Otp, Otud7a, Otx1, Otx2, Ovol1, Ovol2, Oxld1,
Oxsr1, Oxt, Oxtr, P2rx2, P2ry1, P2ry2, Pacsin1, Pacsin3, Padi2, Pak5, Pamr1, Panx2, Papln, Paqr4, Paqr5, Paqr6, Paqr9, Pard6b, Parm1, Parvb, Pax1, Pax2, Pax3, Pax4, Pax5,
Pax6, Pax7, Pax8, Pax9, Pcdh1, Pcdh10, Pcdh12, Pcdh17, Pcdh20, Pcdh8, Pcdha4, Pcdhac2, Pcnx2, Pcsk1, Pcsk2, Pcsk9, Pdcd11, Pde10a, Pde11a, Pde1b, Pde1c, Pde3b, Pde4a, Pde4dip, Pde8a,
Pde8b, Pde9a, Pdgfb, Pdhx, Pdlim2, Pdlim3, Pdyn, Pdzk1ip1, Peli3, Penk, Perp, Pfdn4, Pfn3, Pgap6, Pgbd5, Pgcka1, Pgm2l1, Pgm5, Pgr, Phactr1, Phactr3, Phf19, Phf21b, Phlda2, Phlda3,
Phospho1, Phox2a, Phox2b, Phyhip, Phyhipl, Pianp, Pigz, Pik3ap1, Pik3cd, Pik3r5, Pip5k1a, Pitpnm3, Pitx1, Pitx2, Pitx3, Pkdrej, Pkhd1l1, Pkib, Pklr, Pknox2, Pkp1, Plbd1, Plcb2, Plcd4, Plcg2,
Plcxd3, Pld5, Plekhg6, Plin5, Plk5, Pllp, Plpp4, Plppr1, Plppr4, Plppr5, Pls1, Pltp, Plxdc1, Plxna4, Plxnc1, Plxnd1, Pm20d1, Pm20d2, Pmaip1, Pnck, Pnma8a, Pnmt, Pnoc, Pnpla3, Podxl,
Podxl2, Rbp4, Pomc, Popdc1, Popdc3, Pou2f2, Pou2f3, Pou3f1, Pou3f2, Pou3f3, Pou4f1, Pou4f2, Pou4f3, Ppara, Ppfia2, Ppfia3, Ppl, Ppm1e, Ppm1h, Ppm1l, Ppm1n, Ppp1r14c, Ppp1r16b, Ppp1r1a, Ppp1r1b,
Ppp1r3b, Ppp2r2b, Ppp2r2c, Ppp4r3b, Ppp4r4, Ppy, Prdm13, Prdm14, Prdm16, Prdm6, Prdm8, Mbp, Prima1, Prkaa2, Prkag2, Prkar1b, Prkcb, Prkch, Prkcq, Prkcz, Rax, Prlhr, Prlr, Prmt8, Prnd,
Prodh, Prok2, Prokr1, Prokr2, Prom1, Prom2, Proser2, Prox1, Prph, Prr15, Prr15l, Prr18, Prr19, Prrt1, Prrt3, Prss12, Prss16, Prss34, Prss36, Prss50, Psd, Psmb9, Psmc5, Pstpip2, Ptch2,
Ptf1a, Ptgdr, Ptger2, Ptger3, Ptger4, Pgf, Ptgis, Pth1r, Pth2, Pth2r, Pthlh, Ptk2b, Ptp4a3, Ptpn18, Ptpn5, Ptprb, Ptpre, Ptprk, Ptprn, Ptprn2, Ptpro, Ptprr, Ptprt, Ptpru, Ptprz1,
Pvalb, Pygl, Pyy, Qpct, Qprt, Qrfpr, Qrfprl, R3hdm4, Rab11fip1, Rab11fip4, Rab15, Rab20, Rab37, Rab38, Rab39a, Rab3b, Rab3c, Rab6b, Rack1, Ralgps2, Ralyl, Ramp1, Ramp2, Rap1gap, Rap1gap2,
Rapgef4, Rasal1, Rasd1, Rasef, Rasgef1c, Rasgrf1, Rasgrf2, Rasgrp1, Rasgrp2, Rasgrp4, Rasip1, Rasl10a, Rasl10b, Rasl11b, Rassf10, Rassf2, Rassf5, Raver2, Rbfox3, Rbm24, Rbmxl2, Rbpjl, Rcsd1, Rd3, Reep1,
Reln, Rem1, Ren1, Ren2, Rerg, Resp18, Ret, Retreg1, Rfx2, Rfx4, Rgl3, Rgs10, Rgs11, Rgs14, Rgs17, Rgs20, Rgs6, Rgs7, Rgs7bp, Rgs8, Rgs9, Rgs9bp, Rhbdl3, Rhbg, Rhcg,
Rhov, Rhpn1, Rhpn2, Ric3, Rimbp3, Rimklb, Rims1, Rims2, Rims4, Cck, Ripk4, Ripply3, Rln1, Rln3, Rnaseh2c, Rnf144b, Rnf152, Rnf182, Rnf207, Rnf208, Rnf220, Rnf224, Robo2, Rorb, Rpp25,
Rprm, Rprml, Rps6kl1, Rragd, Rspo1, Rspo2, Rspo4, Rtbdn, Rtn1, Rtn2, Rtn4r, Rtn4rl1, Rtn4rl2, Rundc3a, Rundc3b, Rxfp3, Rxrg, Ryr2, S1pr5, Sack1f, Sacs, Sall1, Sall2, Sall3, Sall4,
Sarm1, Satb1, Satb2, Sbspon, Scgn, Scin, Scn3b, Scn4b, Scn5a, Scn8a, Scn9a, Scnn1a, Scnn1b, Scnn1g, Scrt1, Sct, Sctr, Scube1, Scube2, Scube3, Sdk2, Tdh, Sec14l2, Sec14l4, Sec31b,
Sel1l3, Sema3d, Sema4d, Sema4f, Sema4g, Sema5b, Sema7a, Septin3, Serinc2, Serpine2, Sertm1, Sez6, Sez6l, Sez6l2, Sfi1, Sfmbt2, Sfrp1, Sfrp2, Sfrp5, Sp5, Sgcb, Sgk3, Sgpp2, Sgsm1, Sh2d3c,
Sh3gl2, Sh3rf3, Shank2, Shank3, Shc3, Shc4, Shcbp1l, Shd, She, Shh, Shisa2, Shisa3, Shisa6, Shisa7, Shisal2b, Shox2, Shroom3, Shtn1, Sidt1, Sigirr, Sim1, Sim2, Sinhcaf, Six1, Six2,
Six3, Six6, Skap1, Skap2, Skor1, Slain1, Slc12a5, Slc13a2, Slc13a3, Slc13a5, Slc15a1, Slc16a11, Slc16a12, Slc16a13, Slc16a14, Slc16a8, Slc16a9, Slc17a6, Slc17a7, Slc17a8, Slc18a2, Slc18a3, Slc1a1, Slc1a2, Slc22a23,
Slc22a3, Slc24a1, Slc24a2, Slc24a4, Gda, Slc25a21, Slc25a23, Slc25a41, Slc25a48, Slc26a4, Slc26a5, Slc27a2, Slc28a3, Slc29a4, Slc30a10, Slc30a2, Slc30a3, Slc32a1, Slc34a2, Slc34a3, Slc35c1, Slc35d3, Slc35f1, Slc35f2, Slc35f3,
Slc37a1, Slc38a3, Slc40a1, Slc44a3, Slc44a5, Slc45a1, Slc46a2, Slc47a1, Slc47a2, Slc4a1, Slc4a11, Slc5a1, Slc5a5, Slc5a8, Slc60a1, Slc6a1, Slc6a11, Slc6a15, Slc6a17, Slc6a2, Slc6a20a, Slc6a3, Slc6a4, Slc6a5, Slc6a7,
Slc7a10, Slc7a14, Slc7a4, Slc7a8, Slc8a2, Slc8a3, Slc9a2, Slc9a3, Slc9a4, Slco4c1, Slfn5, Slit1, Slitrk1, Slitrk3, Slitrk5, Smoc1, Smoc2, Smpd3, Smtnl1, Smtnl2, Snap25, Snap91, Sncb, Snhg11, Snph,
Sntb1, Sntg1, Snx22, Snx31, Sobp, Sorcs1, Sorcs3, Sorl1, Sort1, Sost, Sowaha, Sowahb, Sox1, Sox13, Sox17, Sox18, Sox2, Sox21, Sox5, Sox6, Sox7, Sox8, Sp8, Sp9, Spata2l,
Spata3, Sphkap, Spint1, Spint2, Spire2, Spmap2l, Spmip4, Spmip6, Spock1, Spock2, Spock3, Spon1, Sprn, Spsb4, Sptb, Sptbn2, Sptbn4, Sptssb, Srcin1, Srd5a2, Srgn, Srms, Srrm4, Sst, Sstr1,
Sstr3, Sstr4, Sstr5, St14, St3gal6, St6gal2, St6galnac2, St6galnac3, St6galnac5, St8sia1, St8sia2, St8sia3, St8sia4, St8sia5, St8sia6, Stac2, Stard10, Stk32b, Stk32c, Stk4, Stmn1, Stmn2, Stmn3, Stmn4, Stra6,
Stra6l, Strip2, Stum, Stxbp2, Stxbp5l, Stxbp6, Sult2b1, Sult4a1, Sun3, Susd3, Susd4, Svop, Sybu, Syn2, Syndig1l, Syne1, Syngr1, Syngr3, Synm, Sypl2, Syt1, Syt10, Syt13, Syt14, Syt15,
Syt16, Syt2, Syt3, Syt4, Syt5, Syt6, Syt7, Syt9, T, Tac1, Tac2, Tacr1, Tacr3, Tacstd2, Tafa2, Tafa3, Tafa4, Tal1, Tal2, Tbc1d1, Tbc1d2, Tbc1d4, Tbc1d8, Tbc1d9, Tbr1,
Tbx10, Tbx15, Tbx18, Tbx2, Tbx20, Tbx21, Tbx3, Tbx4, Tbx5, Tc2n, Tcea3, Tcerg1l, Tcf15, Tcf20, Tcf21, Tcf7, Tcfl5, Tcp11, Tdrd6, Tdrp, Tekt1, Tekt4, Tenm4, Tesc, Tfap2a,
Tfap2b, Tfap2c, Tfap2d, Tfap2e, Tfcp2l1, Tgfa, Th, Thbd, Thbs4, Them6, Thpo, Thsd4, Tifa, Timm22, Tjp3, Tlcd4, Tll2, Tlr12, Tlx1, Tlx2, Tlx3, Tm6sf1, Tmeff2, Tmem102, Tmem108,
Tmem114, Tmem121b, Tmem130, Tmem132e, Tmem145, Tmem151a, Tmem151b, Tmem158, Tmem163, Tmem171, Tmem174, Tmem178, Tmem179, Tmem181a, Tmem215, Tmem229a, Tmem229b, Tmem243, Tmem25, TMEM28, Tmem45b, Tmem54, Tmem59l, Tmem63c, Tmem91,
Tmod2, Tmprss2, Tmtc1, Tnf, Tnfaip1, Tnfaip2, Tnfaip8l3, Tnfrsf11a, Tnfrsf13c, Tnfrsf19, Tnfrsf25, Tnfrsf8, Tnfrsf9, Tnk1, Tnni3, Tnrc6c, Tnxb, Topors, Tox3, Tppp, Trh, Trhde, Tril, Trim14, Trim15,
Trim36, Trim50, Trim58, Trim71, Trim9, Trnp1, Trp53i11, Trp73, Trpa1, Trpc4, Trpc6, Trpm2, Trpm3, Trpv4, Tsga10, Tshr, Tspan13, Tspan15, Tspan17, Tspan18, Tspan33, Tspoap1, Tssk3, Ttc22, Ttc34,
Ttc9, Ttc9b, Ttll6, Ttll8, Ttyh1, Tub, Tuba4a, Tuba8, Tubb3, Tubb4a, Tulp1, Tymp, Ubash3b, Uchl1, Ucn, Ucp1, Ucp2, Ugt8a, Unc13b, Unc45b, Unc5a, Unc5c, Unc5d, Uncx, Upk2,
Upk3a, Upp1, Urad, Ush1g, Usp29, Usp37, Usp44, Usp53, Utf1, Vamp1, Vash1, Vat1l, Vax1, Vax2, Vdac1, Vdr, Vgf, Vgll2, Vim, Vipr1, Vipr2, Vrtn, Vsnl1, Vstm2a, Vstm2b,
Vstm2l, Vsx1, Vsx2, Vtn, Vwa2, Vwc2, Wdr86, Wfdc2, Wfdc21, Whrn, Wif1, Wnk2, Wnk4, Wnt1, Wnt10a, Wnt10b, Wnt11, Wnt16, Wnt2, Wnt2b, Wnt3, Wnt3a, Wnt4, Wnt6, Wnt7a,
Wnt7b, Wnt8b, Wnt9b, Wrap73, Wscd2, Wt1, Xkr4, Xkr7, Ybx2, Ypel4, Zbtb16, Zbtb46, Zbtb7c, Zbtb8b, Zdhhc14, Zdhhc22, Zdhhc23, Zfp296, Zfp385b, Zfp385c, Zfp459, Zfp488, Zfp536, Zfp641, Zfp664,
Zfp804a, Zfp872, Zfyve28, Zic1, Zic2, Zic4, Zic5, Zmat4, Zmynd15, Znrf4, Zpbp2, Zswim5

Gene list: mMEF K27me3 17603471
Study: PMID:17603471
